# actinotrichium

Organism: Danio rerio
Source: ZFIN single-gene phenotypes, by affected structure or process
Aspect: zebrafish anatomy

Skeletal element which is a slender, horny, flexible, unsegmented fibril which provide structural support to fin folds or fins. Actinotrichia are translucent, exhibit birefringence (double refraction) and are composed of the scleroprotein elastoidine.

Genes whose perturbation gives this phenotype (2):
- plod1a (procollagen-lysine, 2-oxoglutarate 5-dioxygenase 1a): (absent) AB + MO1-plod1a ZDB-PUB-110425-4
- col1a1a (collagen, type I, alpha 1a): (decreased amount) col1a1a<dc124/+> ZDB-PUB-110425-4; (malformed) col1a1a<dc124/+> ZDB-PUB-110425-4

Further genes annotated to more specific terms (9):
nrg2a, llgl1, col22a1, atp1b1a, sox9b, shha, kcnk5b, col9a1c, mmp13a.1

Identifier: ZFA:0005435
Synonyms: actinotrichia
Parent terms: is a skeletal element
Child terms with annotated genes: fin fold actinotrichium (5); caudal fin actinotrichium (4); pectoral fin actinotrichium (1)
